Phenotype: Acute myelomonocytic leukemia
Species: Homo sapiens
Database: Human Phenotype Ontology gene annotations
Description: An acute leukemia characterized by the proliferation of both neutrophil and monocyte precursors.
Identifier: HP:0004820
Synonyms: Acute myelomonocytic leukaemia
Parent terms: is a Acute leukemia; is a Myeloid leukemia

Genes with this phenotype in their diseases (2):
- IDH1 (isocitrate dehydrogenase (NADP(+)) 1): Metaphyseal chondromatosis with D-2-hydroxyglutaric aciduria (ORPHA:99646, occasional)
- SAMD9L (sterile alpha motif domain containing 9 like): ataxia-pancytopenia syndrome (OMIM:159550); Ataxia-pancytopenia syndrome (ORPHA:2585, frequent)
